Hypotension, Orthostatic
Homo sapiens, Harmonizome dataset HuGE Navigator Gene-Phenotype Associations

Set type: phenotype
Association: gene-phenotype associations by automated GWAS curation
Measurement: genetic association by text-mining

Genes (16):
ADRA2A, ABCB1, CYP17A1, NEDD4L, NPR3, ADRA2B, NPPA, ADRB1, ACE, ECE1, ADRB2, ADRA2C, ACE2, EBF1, GNAS, NPPB
